HOXA6 (homeobox A6)
Homo sapiens, ChEA3 tissue library, fibroblast

Content: genes co-expressed with the factor in samples of this tissue

Co-expressed genes (300):
RP5-1147A1.1, RP11-445O16.2, TPTE2P3, RNFT1P2, OR2H2, RP11-20I20.1, AC090960.1, RPS24P1, RP11-731D1.1, NR2E1, IQUB, AC109829.1, MTATP6P15, RP11-759F5.1, CCNYL3, ELL2P3, AC002400.1, OR1N2, AL590762.10, PCOTH, RPL29P32, RP11-146F11.4, FXYD2, PRR30, PRDX2P1,
RP11-210K20.6, AC139712.1, SMTNL1, SLC25A51P1, SEPTIN7P4, CACNG6, RP11-754I20.3, KCNK7, GLULP6, RP11-139G7.1, CTC-326K19.6, RP11-184I16.3, TCF3P1, KRT222, RP11-137F15.1, RP11-30P21.2, CPSF4L, AL135791.1, RASSF5, SLC40A1, RP11-322A17.1, AC016724.6, RP11-699A7.1, RP3-364H10.1, RP11-758G22.1,
RP11-178L8.4, RP11-510M2.7, CTD-2298J14.1, CTB-133G6.1, CEACAMP9, CFAP126, EIF4E2P1, SPATA12, RP11-386G11.11, RP11-421N8.1, SLC10A5, SNRPGP5, TRIM39-RPP21, SOD1P2, SERF1AP1, GOLGA7, ANKRD20A2P, VWA3A, CBX6, CLUHP3, FRAT1, CCNG1P1, SMCO2, ZNF420, AC015688.3,
UBQLNL, RP11-491H9.3, RP11-9M16.3, TAS2R39, TTC29, EGF, FUNDC2P3, UQCRHP2, HOXB9, ERVV-1, RP11-804F13.2, AC013429.5, CEACAM4, RP11-702C7.1, SYNJ1, KB-1027C11.4, RPL23AP85, C20orf141, SRP68P2, TAS2R40, RP11-3B7.7, HNRNPDLP2, AC009133.23, AMOT, RP11-566K11.2,
RPLP1P11, COX5BP2, IRS4, RP11-417D4.1, RP6-24A23.6, CEBPA, RP11-684B2.3, AC012065.5, ASB9P1, PLIN1, RP11-43D4.2, NDP, HOXC5, CYCSP34, RP11-15B17.2, TMPOP1, LTB, CH17-164J11.1, WFDC10B, CEACAMP8, DDX49, HCRT, CTD-2206G10.2, CTD-2138O14.1, FXNP2,
CORT, DLX2, ELP6, ZPR1P1, GNL3LP1, RPS2, LARP4P, COL25A1, CXorf51A, AC009336.19, ARF1, E2F6P4, PILRA, FBLL1, RP11-163G10.4, KARS1P2, RP11-451O13.1, ENOX1, ZNF77, MAPK8IP2, NACAP7, B4GALT7, RAB41, RP11-226L15.1, C1GALT1C1L,
AC097711.1, TMEM184C, GOLGA8O, AC003682.17, RRAGD, GCNT1P2, TMEM31, RP11-572F4.1, RP11-152C15.1, DDX28, UBE2L2, RPL7L1P1, TOP1P1, RP11-750I4.2, RP11-292K15.2, SH2D4B, RP11-736I10.2, RADX, AC010468.1, RP11-347H15.3, DLX1, KRT8P42, RPS21P4, RP11-212F11.1, ENPP4,
NAP1L4P3, PPT2, CLEC4F, SFMBT2, NDUFB10P2, TRGVB, IPO13, RP11-63K6.1, PSMA2P1, RP5-1052I5.2, ADM5, AC005740.3, FSTL5, HMX1, SEPTIN7P5, RP11-385D13.1, HMGN2P28, TSNARE1, ATP6V0E2, RPL9P31, FNDC8, SSMEM1, POU4F1, PDX1, CH17-39B16.1,
LRCH2, ACTR8, AMBN, KCNK2, RP11-434J24.2, AC097463.1, ITGB8, GPX4, AC006153.3, NDFIP1P1, AC003006.7, C9orf43, SLAIN1, NFKBIL1, RP5-998G20.1, POM121L10P, C17orf78, HAND2, SBF1, HSFY3P, RHOXF1P3, DUSP26, KIDINS220, MYZAP, SNAP91,
RNF40, TXNRD3, THRA, AC092718.1, H2AZP1, THAP11, DNPH1, ANXA10, HAPLN2, RP11-409C19.2, EDA2R, RBBP7, CIPC, HMGN2P31, RP3-468K18.7, CLCN4, MS4A5, DRD1, UBC, HOXD4, ASS1P4, LMLN, DDR2, RP11-343C2.9, RP11-231P20.5,
CNTN1, HOXC10, PLEKHA7, ABHD8, GMCL1P2, HOXA9, EMILIN3, ELOA, FBXO34, SLC7A14, NT5M, CTC-224D3.1, LBX1, CHCHD2P11, RP11-456N14.6, CA12, PRMT5, LKAAEAR1, SPDYC, RP3-486I3.4, RP11-241I20.4, SLC22A17, PODXL2, RP11-134G8.2, MYH15,
CDIPT, RP11-345E19.2, HDAC3, HOXD10, RP11-471G13.5, AC105342.1, CDX2, COMMD2, RARB, ZBTB4, AKR1B1P2, AC145212.2, CCDC54, TTBK1, MMP27, BARHL2, PEBP1, CYFIP2, DHRS3, RP11-119H12.5, RP11-244H3.4, CD207, BRIX1P1, TSHZ2, RUFY3
